# FAM222B

Organism: Homo sapiens
Source: miEAA, NPInter mature

microRNAs (40):
hsa-miR-98-5p, hsa-miR-4500, hsa-miR-520b-3p, hsa-miR-302a-3p, hsa-miR-216a-3p, hsa-miR-20b-3p, hsa-miR-3529-5p, hsa-miR-526b-3p, hsa-miR-23c, hsa-miR-106a-3p, hsa-miR-20a-3p, hsa-miR-4458, hsa-miR-302b-3p, hsa-miR-23b-3p, hsa-miR-488-3p, hsa-miR-93-3p, hsa-miR-302c-3p, hsa-miR-302d-3p, hsa-miR-520c-3p, hsa-miR-130a-3p, hsa-miR-520a-3p, hsa-miR-27a-3p, hsa-miR-373-3p, hsa-miR-519d-3p, hsa-miR-302e,
hsa-miR-520e-3p, hsa-miR-124-3p, hsa-miR-17-3p, hsa-miR-101-3p, hsa-miR-196b-3p, hsa-miR-27b-3p, hsa-miR-3681-3p, hsa-miR-520f-3p, hsa-miR-196a-3p, hsa-miR-520d-3p, hsa-miR-23a-3p, hsa-miR-106b-3p, hsa-miR-372-3p, hsa-miR-128-3p, hsa-miR-379-3p
